Intermediate generalized junctional epidermolysis bullosa ORPHA:79402
Homo sapiens, Enrichr library Orphanet Augmented 2021

Set type: genes associated with a disease
Resource: http://www.orphadata.org/

Genes (100):
ADGRF4, AGR2, AHNAK2, ALDH1A3, ALDH3A1, ANXA8, ARHGEF16, ARHGEF28, ARL14, ATP2C2, B3GNT3, BTC, C19orf33, C1orf116, C6orf132, CARD10, CBLC, CDCP1, CLCA2, CLDN1, CLDN4, COL17A1, DSP, EGFR, EHF,
EPHA2, EPN3, EPS8L2, ESRP1, EVPL, F3, FERMT1, FGFBP1, FOXQ1, FXYD3, GJB2, GJB3, GJB4, GJB5, GPR39, GPR87, GPRC5A, GRB7, IL22RA1, IRF6, ITGA2, ITGA3, ITGB4, ITGB6, KLF5,
KRT14, KRT15, KRT16, KRT17, KRT19, KRT6A, KRT6B, KRT7, KRT80, LAD1, LAMA3, LAMB3, LAMC2, MAL2, MALL, MET, MISP, MST1R, NHSL3, PADI1, PERP, PKP1, PKP3, PPL, PRSS22,
PSORS1C1, RAET1L, RHOD, RIPK4, S100A14, S100A16, S100A2, SACK1B, SCEL, SCNN1A, SDC1, SDC4, SDR16C5, SERPINB5, SFN, SH3RF2, SLC44A3, SYT8, TACSTD2, TINAGL1, TM4SF1, TMEM54, TNS4, TRIM29, TSPAN1
